# Myeloid dendritic cell 1, Bronchial vessel

Organism: Homo sapiens
Source: CellMarker 2.0
Tissue: Bronchial vessel
Condition: normal

Marker genes (5):
- CD1C (CD1c molecule): experiment (PMID 33208946)
- CLEC9A (C-type lectin domain containing 9A): experiment (PMID 33208946)
- LAMP3 (lysosome associated membrane protein 3): experiment (PMID 33208946)
- MHCII: experiment (PMID 33208946)
- PLD4 (phospholipase D family member 4): experiment (PMID 33208946)

Papers: A molecular cell atlas of the human lung from single-cell RNA sequencing. Nature 2020 (PMID 33208946)
